GO term: SREBP signaling pathway
Species: Aspergillus nidulans FGSC A4
Database: Gene Ontology annotations
Description: The series of molecular signals from the endoplasmic reticulum to the nucleus generated as a consequence of decreased levels of one or more sterols (and in some yeast, changes in oxygen levels) and which proceeds through activation of a sterol response element binding transcription factor (SREBP) to result in up-regulation of target gene transcription.
Identifier: GO:0032933
Synonyms: endoplasmic reticulum to nucleus sterol response pathway; endoplasmic reticulum-nuclear sterol response pathway; ER to nucleus sterol response pathway; ER-nuclear sterol response pathway; positive regulation of sterol regulatory element binding protein target gene transcription; positive regulation of sterol regulatory element binding protein target gene transcription involved in sterol depletion response
Parent terms: is a ER-nucleus signaling pathway; is a cellular response to sterol depletion
Aspect: biological process
Evidence codes: IBA biological aspect of ancestor; IEA electronic annotation

Genes annotated directly (5):
- ANIA_00329 (polyubiquitin-binding protein UFD1): involved in, IEA
- ANIA_07661 (basic helix-loop-helix domain-containing protein): involved in, IEA
- ANIA_07695 (serine/threonine-protein kinase): involved in, IEA
- ANIA_10241 (DSC3 family protein): involved in, IBA
- ANIA_10363 (DSC4 family protein): involved in, IBA; IEA
